Disease: Epistaxis
Species: Homo sapiens
Database: DisGeNET, all sources
UMLS: C0014591
Class: Pathologic Function

Score 0.3 or more (1):
ACVRL1

Score 0.1 to 0.3 (81):
CACNA1D, RUNX1, LYST, CTLA4, CYP11B1, CYP11B2, ENG, EPOR, ETV6, F2, F5, F7, F10, F11, F13A1, F13B, FGA, FGB, FGG, FYB1, GATA1, GBA1, GDF2, GGCX, GP1BA,
GP1BB, GP9, HLA-DPA1, HLA-DPB1, HPS1, IFNG, ITGA2B, ITGB3, JAK2, KCNJ5, SMAD4, MPL, MYD88, MYH9, NPM1, NUMA1, PLAU, PML, PRF1, PRKACG, PRKAR1A, PRTN3, RARA, STAT3, STAT5B,
STIM1, TBXA2R, TBXAS1, TERC, TERT, VWF, WAS, WIPF1, ZBTB16, GFI1B, DNAH11, FCGR2C, RASGRP2, HPS5, NBEAL2, PTPN22, SBDS, GP6, TET2, BCOR, P2RY12, NABP1, TBL1XR1, HPS6, FIP1L1,
DTNBP1, HPS4, MCFD2, SLFN14, IRF2BP2, BLOC1S3
